Relations of Homo sapiens C1orf54 in curated interaction databases, through Pathway Commons

C1orf54 interacts with ABCA2 (BioGRID) [PMID 33961781]; ADAMTS17 (BioGRID) [PMID 33961781]; ADAMTS2 (BioGRID) [PMID 33961781]; ADGRF1 (BioGRID) [PMID 33961781]; AGPAT1 (BioGRID) [PMID 33961781]; AGRN (BioGRID) [PMID 33961781]; AMIGO3 (BioGRID) [PMID 33961781]; ARSB (BioGRID) [PMID 33961781]; ARSK (BioGRID) [PMID 33961781]; ART5 (BioGRID) [PMID 33961781]; B3GNT2 (BioGRID) [PMID 33961781]; B4GALNT1 (BioGRID) [PMID 33961781]; B4GALNT3 (BioGRID) [PMID 33961781]; B4GALNT4 (BioGRID) [PMID 33961781]; B4GALT3 (BioGRID) [PMID 33961781]; B4GALT4 (BioGRID) [PMID 33961781]; B4GALT6 (BioGRID) [PMID 33961781]; B4GALT7 (BioGRID) [PMID 33961781]; BCHE (BioGRID) [PMID 33961781]; BDNF (BioGRID) [PMID 33961781]; BRINP3 (BioGRID) [PMID 33961781]; CACHD1 (BioGRID) [PMID 33961781]; CELSR1 (BioGRID) [PMID 33961781]; CELSR3 (BioGRID) [PMID 33961781]; CEMIP2 (BioGRID) [PMID 33961781].
C1orf54 interacts with CHID1 (BioGRID) [PMID 33961781]; CHPF2 (BioGRID) [PMID 33961781]; CHRD (BioGRID) [PMID 33961781]; CHST12 (BioGRID) [PMID 33961781]; CHST14 (BioGRID) [PMID 33961781]; CHST3 (BioGRID) [PMID 33961781]; CHST7 (BioGRID) [PMID 33961781]; CHSY1 (BioGRID) [PMID 33961781]; CHSY3 (BioGRID) [PMID 33961781]; CNTNAP1 (BioGRID) [PMID 33961781]; CNTNAP3 (BioGRID) [PMID 33961781]; COCH (BioGRID) [PMID 33961781]; COL18A1 (BioGRID) [PMID 33961781]; CRLF1 (BioGRID) [PMID 33961781]; CRTAC1 (BioGRID) [PMID 33961781]; CTSF (BioGRID) [PMID 33961781]; CYB5R1 (BioGRID) [PMID 33961781]; DAG1 (BioGRID) [PMID 33961781]; DCBLD2 (BioGRID) [PMID 33961781]; DHODH (BioGRID) [PMID 33961781]; DSE (BioGRID) [PMID 33961781]; EMILIN2 (BioGRID) [PMID 33961781]; EOGT (BioGRID) [PMID 33961781]; ERF (BioGRID) [PMID 33961781]; ERO1B (BioGRID) [PMID 33961781].
C1orf54 interacts with EXT1 (BioGRID) [PMID 33961781]; EXTL2 (BioGRID) [PMID 33961781]; EXTL3 (BioGRID) [PMID 33961781]; FGFR4 (BioGRID) [PMID 33961781]; FLT1 (BioGRID) [PMID 33961781]; FOXRED2 (BioGRID) [PMID 33961781]; GALNT18 (BioGRID) [PMID 33961781]; GALNT5 (BioGRID) [PMID 33961781]; GALNT6 (BioGRID) [PMID 33961781]; GAS6 (BioGRID) [PMID 33961781]; GCNT1 (BioGRID) [PMID 33961781]; GDF11 (BioGRID) [PMID 33961781]; GDF15 (BioGRID) [PMID 33961781]; GLB1L (BioGRID) [PMID 33961781]; GLCE (BioGRID) [PMID 33961781]; GLT8D2 (BioGRID) [PMID 33961781]; GPC4 (BioGRID) [PMID 33961781]; GUSB (BioGRID) [PMID 33961781]; HPSE (BioGRID) [PMID 33961781]; HS6ST2 (BioGRID) [PMID 33961781]; HYAL2 (BioGRID) [PMID 33961781]; HYOU1 (BioGRID) [PMID 33961781]; IDUA (BioGRID) [PMID 33961781]; INHBE (BioGRID) [PMID 33961781]; ITGA2 (BioGRID) [PMID 33961781].
C1orf54 interacts with ITGA3 (BioGRID) [PMID 33961781]; ITGA4 (BioGRID) [PMID 33961781]; ITGA7 (BioGRID) [PMID 33961781]; ITGAV (BioGRID) [PMID 33961781]; LAMA1 (BioGRID) [PMID 33961781]; LAMA3 (BioGRID) [PMID 33961781]; LAMA5 (BioGRID) [PMID 33961781]; LAMB1 (BioGRID) [PMID 33961781]; LAMB2 (BioGRID) [PMID 33961781]; LAMB3 (BioGRID) [PMID 33961781]; LARGE1 (BioGRID) [PMID 33961781]; LOXL2 (BioGRID) [PMID 33961781]; LRFN3 (BioGRID) [PMID 33961781]; LRIG1 (BioGRID) [PMID 33961781]; LRRC24 (BioGRID) [PMID 33961781]; LTBP1 (BioGRID) [PMID 33961781]; MAN2A1 (BioGRID) [PMID 33961781]; MAN2A2 (BioGRID) [PMID 33961781]; MAN2B2 (BioGRID) [PMID 33961781]; MANEAL (BioGRID) [PMID 33961781]; MBTPS1 (BioGRID) [PMID 33961781]; MET (BioGRID) [PMID 33961781]; MGAT5 (BioGRID) [PMID 33961781]; MYO9B (BioGRID) [PMID 33961781]; NAAA (BioGRID) [PMID 33961781].
C1orf54 interacts with NDNF (BioGRID) [PMID 33961781]; NDST1 (BioGRID) [PMID 33961781]; NDST2 (BioGRID) [PMID 33961781]; NFE2L1 (BioGRID) [PMID 33961781]; NXPE3 (BioGRID) [PMID 33961781]; NXPH4 (BioGRID) [PMID 33961781]; OLFM2 (BioGRID) [PMID 33961781]; OS9 (BioGRID) [PMID 33961781]; P3H3 (BioGRID) [PMID 33961781]; PCSK5 (BioGRID) [PMID 33961781]; PCSK9 (BioGRID) [PMID 33961781]; PDHA2 (BioGRID) [PMID 33961781]; PKD1 (BioGRID) [PMID 33961781]; PLTP (BioGRID) [PMID 33961781]; PLXNA1 (BioGRID) [PMID 33961781]; PLXNA2 (BioGRID) [PMID 33961781]; PLXNA3 (BioGRID) [PMID 33961781]; PLXNB2 (BioGRID) [PMID 33961781]; PLXND1 (BioGRID) [PMID 33961781]; POGLUT1 (BioGRID) [PMID 33961781]; POGLUT2 (BioGRID) [PMID 33961781]; POMGNT2 (BioGRID) [PMID 33961781]; PRF1 (BioGRID) [PMID 33961781]; PRSS23 (BioGRID) [PMID 33961781]; PXDN (BioGRID) [PMID 33961781].
C1orf54 interacts with PXYLP1 (BioGRID) [PMID 33961781]; RPL23 (BioGRID) [PMID 33961781]; SAMD1 (BioGRID) [PMID 33961781]; SCARB1 (BioGRID) [PMID 33961781]; SEL1L (BioGRID) [PMID 33961781]; SEL1L3 (BioGRID) [PMID 33961781]; SELENON (BioGRID) [PMID 33961781]; SEMA3B (BioGRID) [PMID 33961781]; SEMA3C (BioGRID) [PMID 33961781]; SEMA4B (BioGRID) [PMID 33961781]; SEMA4D (BioGRID) [PMID 33961781]; SEMA4G (BioGRID) [PMID 33961781]; SEMA6A (BioGRID) [PMID 33961781]; SERPINE2 (BioGRID) [PMID 33961781]; SIL1 (BioGRID) [PMID 33961781]; SLC38A10 (BioGRID) [PMID 33961781]; SMG8 (BioGRID) [PMID 33961781]; ST3GAL4 (BioGRID) [PMID 33961781]; ST3GAL6 (BioGRID) [PMID 33961781]; ST6GALNAC3 (BioGRID) [PMID 33961781]; ST6GALNAC4 (BioGRID) [PMID 33961781]; SULF1 (BioGRID) [PMID 33961781]; SULF2 (BioGRID) [PMID 33961781]; SYVN1 (BioGRID) [PMID 33961781]; TENM3 (BioGRID) [PMID 33961781].
C1orf54 interacts with TGFB1 (BioGRID) [PMID 33961781]; TMEM131 (BioGRID) [PMID 33961781]; TMEM132A (BioGRID) [PMID 33961781]; TMEM132E (BioGRID) [PMID 33961781]; TMEM62 (BioGRID) [PMID 33961781]; TPST2 (BioGRID) [PMID 33961781]; TTC13 (BioGRID) [PMID 33961781]; TTC17 (BioGRID) [PMID 33961781]; TUBB8 (BioGRID) [PMID 33961781]; TXNDC16 (BioGRID) [PMID 33961781]; UGGT2 (BioGRID) [PMID 33961781]; UGT3A2 (BioGRID) [PMID 33961781]; UGT8 (BioGRID) [PMID 33961781]; VWA1 (BioGRID) [PMID 33961781]; WNT11 (BioGRID) [PMID 33961781]; WNT16 (BioGRID) [PMID 33961781].